Organism: Homo sapiens
Source: Orphanet rare diseases and associated genes

Associated genes (3):
- EXT1 (exostosin glycosyltransferase 1): role in the phenotype
- RAD21 (RAD21 cohesin complex component): role in the phenotype, PMID:25792522
- TRPS1 (transcriptional repressor GATA binding 1): role in the phenotype

Disease: Trichorhinophalangeal syndrome type 2
A rare multiple congenital anomalies syndrome characterized by intellectual disability, short stature, sparse and depigmented scalp hair, typical facial characteristics (broad eyebrows, especially the medial portion, broad nasal ridge and tip, underdeveloped nasal alae, long philtrum, thin upper lip vermilion, and protruding ears), limb anomalies (brachydactyly, short metacarpals and metatarsals, cone-shaped phalangeal epiphyses, dystrophic nails, and hip dysplasia) and multiple cartilaginous exostoses.
Identifier: ORPHA:502
Parent terms: is a Trichorhinophalangeal syndrome; is a Partial deletion of the long arm of chromosome 8 syndrome; is a Multiple congenital anomalies/dysmorphic syndrome-intellectual disability; is a Genetic multiple congenital anomalies/dysmorphic syndrome-intellectual disability
